# abnormal cell cycle arrest in mitotic G1 phase

Organism: Schizosaccharomyces pombe
Source: PomBase single-locus phenotype annotations

A cellular process phenotype in which progression through the mitotic cell cycle is abnormally arrested during G1 phase. Arrest may either occur under conditions where arrest is not a normal occurrence, or may progress differently from normal under conditions where arrest normally does take place.

Genes whose perturbation gives this phenotype (7):
- cdc10 (DNA-binding transcription factor, MBF transcription factor complex subunit Cdc10): cdc10-M17 (amino_acid_mutation, Not assayed or wild type, Flow cytometry data) PMID:9392077; cdc10-129 (amino_acid_mutation, Not assayed or wild type, Other) PMID:8121488
- ecl1 (extender of chronological lifespan protein Ecl1): ecl1-DD (amino_acid_mutation, Overexpression, Other) PMID:39910760
- fnx1 (vacuolar amino acid transmembrane transporter Fnx1): fnx1+ (wild_type, Overexpression, Flow cytometry data) PMID:9710608
- stm1 (G-protein-coupled receptor Stm1): stm1delta (deletion, Flow cytometry data) PMID:11461899
- tad3 (tRNA-specific adenosine deaminase subunit Tad3): tad3-1 (amino_acid_mutation, microscopy) PMID:17875641; tad3-1 (amino_acid_mutation, Other) PMID:17875641
- tor2 (TORC1 serine/threonine protein kinase Tor2): tor2-19 (amino_acid_mutation, Not assayed or wild type, microscopy) PMID:17121544; tor2-51 (unknown, Not assayed or wild type, microscopy) PMID:17046992; tor2-13 (amino_acid_mutation, Not assayed or wild type, microscopy) PMID:17121544; 1 more
- wat1 (TOR complex subunit Wat1): wat1delta (deletion, Flow cytometry data) PMID:36481249; wat1-17 (amino_acid_mutation, Not assayed or wild type, Flow cytometry data) PMID:36481249

Further genes annotated to more specific terms (65):
erh1 nap1 fkh1 pat1 tip41 wsp1 cdc22 reb1 sty1 srw1 cek1 pmp1 tor1 win1 ksg1 atf21 lsk1 rum1 atg11 ptc4 pop2 zfs1 fkh2 lsc1 snf21
dfp1 tif211 prr1 orc1 pas1 gaf1 lsg1 end4 mcs4 cgs2 cdc25 ssp2 pmk1 pcf1 atg7 pfs2 atf1 mei2 tsc2 pcr1 cdr1 wis1 wis4 rcd1 sak1
cdc2 ste11 mei4 srk1 pcf2 tsc1 rep2 fhl1 gcn2 rgs1 puc1 ppk18 cpc2 res1 cdc20

Identifier: FYPO:0005097
Synonyms: abnormal cell cycle arrest in G1 phase during mitotic cell cycle; abnormal cell cycle arrest in mitotic G1 phase during vegetative growth; abnormal mitotic cell cycle arrest in G1 phase
Parent terms: is a cell cycle arrest in mitotic G1 phase; is a abnormal cell cycle arrest in mitotic interphase
Child terms with annotated genes: decreased cell cycle arrest in mitotic G1 phase in response to nitrogen starvation (56); abnormal cell cycle arrest at mitotic G1/S phase transition (11); delayed onset of cell cycle arrest in mitotic G1 phase in response to pheromone (1)
